# embryo development ending in birth or egg hatching

Organism: Caenorhabditis elegans
Source: Gene Ontology annotations
Aspect: biological process
Evidence codes: IEA electronic annotation; IEP expression pattern; IGI genetic interaction; IMP mutant phenotype; NAS non-traceable author statement

The process whose specific outcome is the progression of an embryo over time, from zygote formation until the end of the embryonic life stage. The end of the embryonic life stage is organism-specific and may be somewhat arbitrary; for mammals it is usually considered to be birth, for insects the hatching of the first instar larva from the eggshell.

Genes annotated directly (291):
- npp-10: involved in, IMP PMID:12475958; IMP PMID:12937276; IMP PMID:28122936
- zif-1: involved in, IMP PMID:12894212
- spd-1: involved in, IMP PMID:9649522
- skr-10: involved in, IMP PMID:11864567
- ceh-13: involved in, IMP PMID:10068646
- erh-2 (Enhancer of rudimentary homolog 2): involved in, NAS PMID:31147388
- grd-5: involved in, IMP PMID:11231151
- let-413: involved in, IMP PMID:10878806
- sym-2: involved in, IGI with mec-8 PMID:10471705; IGI with mec-8 PMID:15579686
- syp-3: involved in, IMP PMID:17565948
- pat-10: involved in, IMP PMID:9113409
- nlp-22: involved in, IMP PMID:22761594
- npp-4: involved in, IMP PMID:12937276; IMP PMID:19167330
- taf-9: involved in, IMP PMID:11566890
- sqv-8: involved in, IMP PMID:9927677
- tba-1 (Tubulin alpha chain): involved in, IGI with tba-2 PMID:15083533; IMP PMID:15083533
- tim-1 (Protein timeless homolog): involved in, IMP PMID:12827206
- alg-1: involved in, IGI with alg-2 PMID:11461699
- egl-45 (Eukaryotic translation initiation factor 3 subunit A): involved in, IMP PMID:3200316
- pkc-3 (Protein kinase C-like 3): involved in, IMP PMID:9422779
- taf-10: involved in, IMP PMID:11566890
- xnp-1 (Transcriptional regulator ATRX homolog): involved in, IMP PMID:15649460
- apa-2: involved in, IMP PMID:10588660
- csk-1: involved in, IMP PMID:19210548
- sip-1: involved in, IMP PMID:8939966
- mel-32: involved in, IMP PMID:9497323
- cit-1.2: involved in, IMP PMID:23903194
- wrm-1: involved in, IMP PMID:9288750
- lit-1: involved in, IMP PMID:9384382
- pen-2: involved in, IMP PMID:12110170
- atl-1: involved in, IMP PMID:11016841
- nhr-31: involved in, IMP PMID:19668342
- rad-51: involved in, IMP PMID:12684824
- tofu-6: involved in, IMP PMID:17171368; NAS PMID:31147388; IMP PMID:3224814
- npp-9: involved in, IMP PMID:12937276
- gpb-1: involved in, IMP PMID:8752216
- dnj-10: involved in, IMP PMID:15716356
- lin-32 (Protein lin-32): involved in, IMP PMID:11076762
- lin-59: involved in, IMP PMID:10511553; IEA
- copz-1: involved in, IMP PMID:10588660
- arf-1: involved in, IMP PMID:10588660; IMP PMID:15576487
- gpn-1: involved in, IGI with efn-4, kal-1 PMID:16677626
- sun-1: involved in, IMP PMID:14697201
- hlh-2: involved in, IMP PMID:14627726
- rnt-1: involved in, IMP PMID:16236764
- let-49: involved in, IGI with mus-101 PMID:15654100
- hmr-1: involved in, IMP PMID:9531567
- zyg-12: involved in, IMP PMID:14697201
- uba-2: involved in, IGI with aos-1 PMID:15107848
- npp-1: involved in, IMP PMID:12937276; IMP PMID:16325795
- ceh-43: involved in, IMP PMID:11747075
- ani-1: involved in, IMP PMID:15930113
- ttx-1: involved in, IMP PMID:22298710
- npp-19: involved in, IMP PMID:12937276; IMP PMID:19167330; IMP PMID:28122936
- taf-2 (Transcription initiation factor TFIID subunit 2): involved in, IMP PMID:14726532
- cmd-1: involved in, IMP PMID:14703012
- hrpk-1: involved in, IGI with mus-101 PMID:15654100
- gale-1: involved in, IMP PMID:25298520
- ima-2 (Importin subunit alpha-2): involved in, IMP PMID:12475958
- ife-1: involved in, IGI with ife-2 PMID:10744754; IGI with ife-2, ife-5 PMID:10744754; IEA
- ulp-1: involved in, IMP PMID:22761594
- feh-1: involved in, IMP PMID:11896189
- ppfr-4: involved in, IGI with mei-1 PMID:19087961
- ran-3: involved in, IMP PMID:12475958
- sys-1: involved in, IMP PMID:15935762
- rol-3: involved in, IMP PMID:1752418
- fkh-2 (Forkhead box protein fkh-2): involved in, IGI with pes-1 PMID:11044397
- gei-17 (E3 SUMO-protein ligase gei-17): involved in, IGI with mus-101 PMID:15654100; IMP PMID:22761594
- spk-1: involved in, IGI with rsp-3 PMID:11091073
- rde-3: involved in, IMP PMID:15723801
- sca-1: involved in, IMP PMID:11559701
- plx-2: involved in, IGI with efn-4 PMID:17507686; IGI with mab-20 PMID:17507686
- pid-3: involved in, NAS PMID:31147388
- mab-21: involved in, IMP PMID:8582275
- npp-2: involved in, IMP PMID:12937276
- scc-2: involved in, IMP PMID:16802858
- ufd-1: involved in, IMP PMID:16647269
- phb-1: involved in, IMP PMID:12794069; IEA
- mel-11 (cGMP-dependent protein kinase interacting domain-containing protein): involved in, IMP PMID:3224814
- npp-8: involved in, IMP PMID:12937276
- mcm-7: involved in, IGI with lem-3 PMID:29463814
- mdt-15: involved in, IMP PMID:16651656
- ain-1: involved in, IGI with ced-3 PMID:25432023
- set-1: involved in, IMP PMID:12119097
- lin-9: involved in, IMP PMID:10974557
- ajm-1: involved in, IMP PMID:11715019
- brc-1: involved in, IGI with lem-3 PMID:29463814; IMP PMID:29463814
- hda-1: involved in, IMP PMID:9531533; IMP PMID:9875852
- let-4: involved in, IGI with mec-8 PMID:10471705; IGI with sym-1 PMID:10471705; IMP PMID:10471705
- egl-27: involved in, IMP PMID:9927605
- ced-4: involved in, IGI with unc-51 PMID:21502138; IGI with atg-7 PMID:21502138; IGI with atg-18 PMID:21502138
- ced-3 (Cell death protein 3 subunit p17): involved in, IGI with atg-18 PMID:21502138; IGI with ain-1 PMID:25432023
- hsp-60: involved in, IMP PMID:15280428
- tlf-1: involved in, IMP PMID:11030350
- sqv-4: involved in, IMP PMID:9927677
- sqv-2: involved in, IMP PMID:9927677
- wee-1.3: involved in, IMP PMID:12397109
- zyg-11: involved in, IMP PMID:3224814
- skr-2: involved in, IMP PMID:11864566
- kca-1: involved in, IMP PMID:15883196
- rme-2 (EGF-like domain-containing protein): involved in, IMP PMID:10588660
- cpg-1: involved in, IMP PMID:16785326
- apr-1: involved in, IMP PMID:10766743; IMP PMID:12023306; IMP PMID:9288750
- unc-94 (Tropomodulin): involved in, IMP PMID:18984629
- spd-3: involved in, IMP PMID:9649522
- cwn-2: involved in, IGI with cwn-1, mom-2 PMID:16930586
- mrg-1: involved in, IMP PMID:17215300
- unc-52: involved in, IGI with mec-8 PMID:8001796
- mom-5: involved in, IMP PMID:9288750
- gld-3: involved in, IMP PMID:12431376
- aph-1: involved in, IMP PMID:11792846
- pam-1: involved in, IMP PMID:12930831; IGI with T12E12.6 PMID:24663498; IGI with Y67D8C.9 PMID:24663498; IGI with T16G12.1 PMID:24663498; 1 more
- imb-1: involved in, IMP PMID:12475958
- skp-1: involved in, IMP PMID:12084813
- slx-1: involved in, IGI with lem-3 PMID:29879106
- cpz-1: involved in, IMP PMID:14630920
- ppfr-1: involved in, IGI with mei-1 PMID:19087961
- rig-6: involved in, IMP PMID:23123963
- mett-10: involved in, IMP PMID:9649522
- ark-1: involved in, IGI with gap-1 PMID:10949028; IGI with let-60 PMID:10949028; IGI with let-60, sli-1 PMID:10949028; IGI with sli-1 PMID:10949028; 1 more
- emb-9: involved in, IMP PMID:9166417; IEA
- smu-2: involved in, IGI with mec-8 PMID:8001796; IGI with mec-8, unc-52 PMID:8001796
- Y67D8C.9: involved in, IGI with pam-1 PMID:24663498
- smo-1: involved in, IMP PMID:15107848
- tni-4: involved in, IMP PMID:15743415
- sqv-1: involved in, IMP PMID:9927677
- chc-1: involved in, IMP PMID:10588660
- F53E2.2: involved in, IMP PMID:8107682
- cpg-2: involved in, IMP PMID:16785326
- ife-2: involved in, IGI with ife-1 PMID:10744754; IGI with ife-1, ife-5 PMID:10744754; IGI with ife-5 PMID:10744754; IEA
- rsp-3: involved in, IMP PMID:10747030; IGI with spk-1 PMID:11091073
- vha-17 (V-type proton ATPase subunit e): involved in, IMP PMID:15866168
- mca-3: involved in, IMP PMID:17343680
- hmp-2 (Armadillo/beta-catenin-like repeat protein;Beta-catenin-like protein hmp-2): involved in, IMP PMID:9531567
- swsn-1: involved in, IGI with lin-35 PMID:15280233; IMP PMID:15280233
- par-5 (14-3-3 domain-containing protein;14-3-3-like protein 1): involved in, IMP PMID:11784094
- act-3 (Actin-3): involved in, IGI with act-1, act-2 PMID:16407404; IGI with act-2 PMID:16407404
- aps-2: involved in, IMP PMID:10901169
- drp-1: involved in, IMP PMID:10619028
- sos-1: involved in, IMP PMID:1752418
- age-1: involved in, IMP PMID:9504918
- mom-1: involved in, IMP PMID:9288750
- F19B6.1: involved in, IGI with umps-1 PMID:24262006
- npl-4.2: involved in, IMP PMID:16647269
- zyg-9: involved in, IMP PMID:3224814; IEP PMID:9606208
- hbl-1: involved in, IMP PMID:9917360
- paa-1: involved in, IGI with rsa-1 PMID:23336080; IMP PMID:23336080
- egl-38: involved in, IMP PMID:9374390
- dve-1: involved in, IMP PMID:17925224
- atg-7: involved in, IGI with ced-4 PMID:21502138
- sdz-15: involved in, IEP PMID:15581881
- unc-130: involved in, IMP PMID:11018016
- pes-1: involved in, IGI with fkh-2 PMID:11044397
- vha-1: involved in, IMP PMID:10846178
- zyg-1: involved in, IMP PMID:11371350; IMP PMID:3224814
- ani-2: involved in, IMP PMID:15930113
- cdd-2: involved in, IMP PMID:12071843
- copb-2: involved in, IMP PMID:10588660
- dre-1: involved in, IMP PMID:17336909
- mei-2: involved in, IMP PMID:2249759
- bcat-1: involved in, IMP PMID:11231151
- cdc-48.2 (Transitional endoplasmic reticulum ATPase homolog 2): involved in, IGI with cdc-48.1 PMID:16647269; IEA
- rack-1: involved in, IMP PMID:19158384
- dyn-1: involved in, IMP PMID:10588660
- mrck-1: involved in, IGI with let-502 PMID:19675126; IMP PMID:19675126
- ubc-9: involved in, IMP PMID:15107848
- vab-19: involved in, IMP PMID:14534136
- let-2: involved in, IMP PMID:574105; IEA
- rft-1: involved in, IMP PMID:23483992
- mig-6: involved in, IMP PMID:11076767
- tat-5: involved in, IMP PMID:18831765
- sqv-7: involved in, IMP PMID:9927677
- him-18: involved in, IGI with lem-3 PMID:29463814; IMP PMID:29463814; IGI with lem-3 PMID:29879106; IMP PMID:29879106
- ima-3: involved in, IMP PMID:11311162; IMP PMID:12475958
- plin-1 (Perilipin-1 homolog): involved in, IGI with mus-101 PMID:15654100
- mbk-2: involved in, IMP PMID:12967564
- lip-1: involved in, IMP PMID:12169634
- efn-4: involved in, IGI with ptp-3 PMID:12403719; IGI with ptp-3, vab-1 PMID:12403719; IGI with vab-1 PMID:12403719; IMP PMID:12403719
- ten-1: involved in, IGI with dgn-1 PMID:18632986; IGI with epi-1 PMID:18632986; IGI with ina-1 PMID:18632986; IGI with nid-1 PMID:18632986; 2 more
- lat-1 (Latrophilin-like protein 1): involved in, IGI with ten-1 PMID:22938866; IMP PMID:22938866
- meg-3 (uncharacterized protein): involved in, IMP PMID:11922622
- icd-1: involved in, IMP PMID:12944970
- hcp-3: involved in, IMP PMID:10524621
- uba-1: involved in, IMP PMID:18636104
- egl-26 (Egg-laying defective protein 26): involved in, IMP PMID:12445391
- npp-11: involved in, IMP PMID:12937276
- dlg-1: involved in, IMP PMID:11694581; IEA
- sqv-3: involved in, IMP PMID:9927677
- umps-1 (Orotidine 5'-phosphate decarboxylase): involved in, IGI with UniProtKB:H2L2A8 PMID:24262006; IGI with chk-1 PMID:24262006; IMP PMID:24262006; IMP PMID:7152245
- ran-2 (Ran GTPase-activating protein 2): involved in, IMP PMID:12475958
- ced-8: involved in, IMP PMID:10882128; IMP PMID:1936965
- unc-32: involved in, IMP PMID:11110798
- dss-1 (putative 26S proteasome complex subunit dss-1): involved in, IMP PMID:18471277
- arf-5: involved in, IMP PMID:15576487
- smi-1: involved in, IMP PMID:16964508
- vha-4: involved in, IMP PMID:10846178
- mus-81: involved in, IGI with lem-3 PMID:29879106
- unc-116: involved in, IMP PMID:15883196
- spd-2: involved in, IMP PMID:9649522
- cul-1: involved in, IMP PMID:8681378
- tba-2: involved in, IGI with tba-1 PMID:15083533; IMP PMID:15083533
- cdl-1: involved in, IMP PMID:11782412
- npp-3: involved in, IMP PMID:12937276; IMP PMID:19167330
- npp-20 (Protein SEC13 homolog): involved in, IMP PMID:12937276; IMP PMID:28122936
- src-1 (Tyrosine protein-kinase src-1): involved in, IMP PMID:19210548
- spdl-1: involved in, IMP PMID:18936247
- T16G12.1: involved in, IGI with pam-1 PMID:24663498
- ooc-3: involved in, IMP PMID:3224814
- pph-4.1: involved in, IGI with mei-1 PMID:19087961; IGI with mel-26 PMID:19087961
- pal-1: involved in, IMP PMID:8861906
- pos-1: involved in, IMP PMID:9834181
- act-1: involved in, IGI with act-2 PMID:16407404; IGI with act-2, act-3 PMID:16407404
- sup-17: involved in, IMP PMID:9409830
- unc-51: involved in, IGI with ced-4 PMID:21502138
- cbp-1: involved in, IMP PMID:9531533
- exo-3: involved in, IMP PMID:12445391
- gld-2: involved in, IMP PMID:12239571
- cdc-48.1: involved in, IGI with cdc-48.2 PMID:16647269; IEA
- szy-20: involved in, IMP PMID:17446307
- rab-5: involved in, IMP PMID:10588660
- bub-3: involved in, IGI with san-1 PMID:18248670
- rsa-1: involved in, IGI with paa-1 PMID:23336080; IMP PMID:23336080
- unc-45: involved in, IMP PMID:15294159
- cdk-9: involved in, IMP PMID:23903194
- apc-11: involved in, IMP PMID:11861581
- tac-1: involved in, IMP PMID:12956950
- uaf-1: involved in, IMP PMID:10199565
- mei-1: involved in, IGI with ppfr-1, ppfr-4, pph-4.1 PMID:19087961; IMP PMID:19087961
- let-502: involved in, IGI with mrck-1 PMID:19675126
- taf-4: involved in, IMP PMID:11566890
- mix-1: involved in, IMP PMID:3224814
- atg-18: involved in, IGI with ced-3 PMID:21502138; IGI with ced-4 PMID:21502138
- dpy-18: involved in, IMP PMID:10805750
- lin-35: involved in, IGI with swsn-1 PMID:15280233
- npp-13: involved in, IMP PMID:12937276; IMP PMID:19167330; IMP PMID:28122936
- mel-26: involved in, IGI with pph-4.1 PMID:19087961; IMP PMID:19087961
- alg-2: involved in, IGI with alg-1 PMID:11461699
- evl-20: involved in, IMP PMID:15576487
- samp-1: involved in, IMP PMID:25057012
- T12E12.6 (Peptidase_M1 domain-containing protein): involved in, IGI with pam-1 PMID:24663498
- cyk-3: involved in, IMP PMID:11683918; IMP PMID:12006614
- apb-3: involved in, IGI with dab-1 PMID:17636000
- zhp-3: involved in, IMP PMID:18949042
- sur-6: involved in, IMP PMID:10521400
- sar-1 (Small COPII coat GTPase SAR1): involved in, IMP PMID:15716356
- lev-11 (Levamisole resistant protein 11;Tropomyosin;Tropomyosin isoforms a/b/d/f;Tropomyosin isoforms c/e): involved in, IMP PMID:11901171
- capg-1: involved in, IGI with lem-3 PMID:29463814
- lpin-1: involved in, IMP PMID:19494125; IMP PMID:19494126
- lem-3: involved in, IGI with baf-1 PMID:22383942; IGI with brc-1 PMID:29463814; IGI with capg-1 PMID:29463814; IGI with mcm-7 PMID:29463814; 4 more
- lis-1: involved in, IMP PMID:17376425
- him-1: involved in, IMP PMID:12808038
- chk-1: involved in, IGI with umps-1 PMID:24262006
- lin-53: involved in, IMP PMID:9875852
- taf-5: involved in, IMP PMID:12458202
- tost-1: involved in, NAS PMID:31147388
- ife-3: involved in, IMP PMID:10744754; NAS PMID:31147388
- ran-1: involved in, IMP PMID:12475958
- polk-1: involved in, IGI with polh-1 PMID:22761594
- polh-1 (DNA polymerase eta): involved in, IGI with polk-1 PMID:22761594
- sand-1: involved in, IMP PMID:17203072
- vha-11: involved in, IMP PMID:10846178
- kal-1: involved in, IGI with efn-4 PMID:16677626; IGI with efn-4, gpn-1 PMID:16677626; IGI with efn-4, hse-5 PMID:16677626; IGI with efn-4, hst-2 PMID:16677626; 1 more
- nmy-2: involved in, IMP PMID:8684486
- rme-8: involved in, IMP PMID:11451999
- act-2: involved in, IGI with act-1 PMID:16407404; IGI with act-1, act-3 PMID:16407404; IGI with act-3 PMID:16407404
- lmn-1: involved in, IMP PMID:11071918; IMP PMID:19167330
- pat-4: involved in, IMP PMID:12015115
- nlp-2: involved in, IMP PMID:22761594
- ife-5: involved in, IGI with ife-1, ife-2 PMID:10744754; IGI with ife-2 PMID:10744754; IEA
- zoo-1: involved in, IGI with hmp-1 PMID:18718757
- brc-2: involved in, IMP PMID:15798199
- rad-8: involved in, IMP PMID:7152245
- vps-16: involved in, IMP PMID:15843430
- him-14: involved in, IMP PMID:3224814
- rab-11.1: involved in, IMP PMID:10588660
- baf-1: involved in, IMP PMID:10908652; IGI with lem-3 PMID:22383942
- cye-1 (G1/S-specific cyclin-E): involved in, IMP PMID:10952902
- npp-7: involved in, IMP PMID:12937276; IMP PMID:19167330; IMP PMID:28122936
- rnr-2: involved in, IMP PMID:16854972
- ama-1: involved in, IMP PMID:14726532
- sdn-1: involved in, IGI with efn-4 PMID:16677626; IGI with kal-1 PMID:16677626
- tol-1: involved in, IMP PMID:11516642
- phb-2: involved in, IMP PMID:12794069; IEA
- hcp-6 (Condensin-2 complex subunit hcp-6): involved in, IMP PMID:12080088
- vab-1: involved in, IMP PMID:9506518
- smu-1: involved in, IGI with mec-8 PMID:8001796; IGI with mec-8, unc-52 PMID:8001796
- taf-1: involved in, IMP PMID:14726532
- unc-101: involved in, IGI with dab-1 PMID:17636000
- lin-52: involved in, IMP PMID:12750327
- elli-1: involved in, IMP PMID:28182654
- cdk-2: involved in, IMP PMID:10207147

Complexes and other annotated entities (1):
- PETISCO, tost-1 variant: involved in, NAS PMID:31147388

Identifier: GO:0009792
Parent terms: is a embryo development; is a animal gross anatomical part developmental process
